SCP2D1 (Homo sapiens): relations recorded in MSigDB transcription factor motif sets

SCP2D1 has its expression controlled by ATF1; ATF3; CDC5L; CEBPG; LEF1; PBX1; POU2F1; TCF4.